MTA2
Homo sapiens, Enrichr library huMAP

Set type: proteins that physically interact with the named protein or belong to its complex
Resource: http://proteincomplexes.org/

Genes (10):
- CDK2AP1 (cyclin dependent kinase 2 associated protein 1)
- CHD4 (chromodomain helicase DNA binding protein 4)
- GATAD2A (GATA zinc finger domain containing 2A)
- GATAD2B (GATA zinc finger domain containing 2B)
- HDAC1 (histone deacetylase 1)
- HDAC2 (histone deacetylase 2)
- MBD2 (methyl-CpG binding domain protein 2)
- MBD3 (methyl-CpG binding domain protein 3)
- MTA3 (metastasis associated 1 family member 3)
- RBBP4 (RB binding protein 4, chromatin remodeling factor)
